Organism: Homo sapiens
Source: Enrichr library Rare Diseases AutoRIF Gene Lists
Set type: genes associated with a disease
Resource: https://amp.pharm.mssm.edu/geneshot/

Genes (34):
- CDO1 (cysteine dioxygenase type 1)
- CD14 (CD14 molecule)
- HP (haptoglobin)
- MYC (MYC proto-oncogene, bHLH transcription factor)
- FOXP3 (forkhead box P3)
- PCNA (proliferating cell nuclear antigen)
- CTNNB1 (catenin beta 1)
- CD68 (CD68 molecule)
- BCR (BCR activator of RhoGEF and GTPase)
- GAN (gigaxonin)
- CXCL16 (C-X-C motif chemokine ligand 16)
- BTLA (B and T lymphocyte associated)
- PTGS1 (prostaglandin-endoperoxide synthase 1)
- CDKN1A (cyclin dependent kinase inhibitor 1A)
- GAL (galanin and GMAP prepropeptide)
- DAO (D-amino acid oxidase)
- AUH (AU RNA binding methylglutaconyl-CoA hydratase)
- INA (internexin neuronal intermediate filament protein alpha)
- COIL (coilin)
- PTGS2 (prostaglandin-endoperoxide synthase 2)
- GEM (GTP binding protein overexpressed in skeletal muscle)
- CAD (carbamoyl-phosphate synthetase 2, aspartate transcarbamylase, and dihydroorotase)
- KRAS (KRas proto-oncogene, GTPase)
- ANG (angiogenin)
- CXCR6 (C-X-C motif chemokine receptor 6)
- PTH (parathyroid hormone)
- CEACAM5 (CEA cell adhesion molecule 5)
- CBL (Cbl proto-oncogene)
- ADM (adrenomedullin)
- GRP (gastrin releasing peptide)
- NMS (neuromedin S)
- AGA (aspartylglucosaminidase)
- XG (Xg glycoprotein (Xg blood group))
- CD4 (CD4 molecule)

Gene list: Xanthogranulomatous cholecystitis
